Gene set: Eye-retina Horizontal Cell
Species: Homo sapiens
Database: Enrichr library Tabula Sapiens
Set type: marker genes of a cell type
Resource: https://tabula-sapiens-portal.ds.czbiohub.org/

Genes (100):
RPL12 RPL14 GLUL RPL35A SEPTIN7 RPS27A PTMA RHO MT-CO1 MYL6 RPL41 EEF1A1 MT-ND4 MT-ATP6 MT-CYB RPS6 RPS11 RPL36 PKM CHCHD2 RPL30 RPL7A YBX1 UBB FTL
COXFA4 GNGT1 RPS25 NACA RPS15 MT-CO3 RPS3A RPSA CRABP1 RPL3 RPL19 RPS28 RCVRN RPS18 HSP90AA1 RPS13 RPS23 RPL13A TPT1 GAPDH NRL RPL18 RPS3 FTH1 H3-3B
RPS16 MT-ND3 RPS27 UNC119 RPL11 RPL38 HMGN1 RPL26 RPL28 VIM RPL15 PEBP1 MT-CO2 RPL34 RPL9 GPX3 RPS7 RPS8 FAU ROM1 RPL37A PCP4 SRP14 RPS19 RPL6
PDE6A RPL32 RPL18A RPS29 RPL27A RPS4X RPL23A RPL8 RPS14 RPS9 GNAT1 RPS5 RPL21 PTMS GNAS MT-ND1 VAMP2 MT-ND2 GNB1 ENO2 UQCRH RPLP1 RPS24 AIPL1 CNTNAP2
